Organism: Homo sapiens
Source: Probes & Drugs

Targets (7):
- CCNE1 (cyclin E1): cellular pActivity 8.22
- CDK9 (cyclin dependent kinase 9): cellular pActivity 7.21
- CDK2 (cyclin dependent kinase 2): cellular pActivity 8.22
- CCNT1 (cyclin T1): cellular pActivity 7.21
- CCNK (cyclin K): cellular pActivity 6.81
- CDK13 (cyclin dependent kinase 13): cellular pActivity 6.91
- CDK12 (cyclin dependent kinase 12): cellular pActivity 6.81

Compound: PD238158
